# isopentenyl diphosphate biosynthetic process, mevalonate pathway

Organism: Schizosaccharomyces pombe
Source: Gene Ontology annotations
Aspect: biological process
Evidence codes: IBA biological aspect of ancestor; IEA electronic annotation; IMP mutant phenotype

The chemical reactions and pathways resulting in the formation of isopentenyl diphosphate, via the intermediate mevalonate. This pathway converts acetate, in the form of acetyl-CoA, to isopentenyl diphosphate (IPP), the fundamental unit in isoprenoid biosynthesis, through a series of mevalonate intermediates.

Genes annotated directly (4):
- erg12 (mevalonate kinase Erg12): involved in, IBA; IEA
- erg8 (phosphomevalonate kinase): involved in, IBA; IEA
- hmg1 (3-hydroxy-3-methylglutaryl-CoA reductase Hmg1): involved in, IMP (happens during cellular response to starvation) PMID:21680738
- mvd1 (diphosphomevalonate decarboxylase): involved in, IEA; IBA

Identifier: GO:0019287
Synonyms: Ac-MVA pathway; acetate-mevalonate pathway; isopentenyl diphosphate anabolism, mevalonate pathway; isopentenyl diphosphate biosynthetic process via mevalonate; isopentenyl diphosphate formation, mevalonate pathway; isopentenyl diphosphate synthesis, mevalonate pathway
Parent terms: is a acetyl-CoA metabolic process; is a isopentenyl diphosphate biosynthetic process
